Organism: Homo sapiens
Source: Harmonizome dataset GeneRIF Biological Term Annotations
Set type: biological term
Association: gene-biological term associations from literature-supported statements describing functions of genes
Measurement: association by literature curation

Genes (8):
- HLA-DQB1 (major histocompatibility complex, class II, DQ beta 1)
- HLA-DRB1 (major histocompatibility complex, class II, DR beta 1)
- PAPSS1 (3'-phosphoadenosine 5'-phosphosulfate synthase 1)
- PAPSS2 (3'-phosphoadenosine 5'-phosphosulfate synthase 2)
- SLC35B2 (solute carrier family 35 member B2)
- SLC35B3 (solute carrier family 35 member B3)
- SULT1B1 (sulfotransferase family 1B member 1)
- SULT1C2 (sulfotransferase family 1C member 2)

Gene list: paps
